# periventricular

Organism: Homo sapiens
Source: Harmonizome dataset GeneRIF Biological Term Annotations
Set type: biological term
Association: gene-biological term associations from literature-supported statements describing functions of genes
Measurement: association by literature curation

Genes (26):
EPO, IL6R, FAT4, GHRL, ARFGEF2, KISS1, ALOX15, IL2, YWHAE, GRM1, SLC1A2, GNRH1, RELN, FA2H, FLNA, DCHS1, NCAM1, TLR3, ERMARD, MSI1, MYT1, NOS2, IL6, PQBP1, IL18,
VEGFA
